Compound: PD046712
Species: Homo sapiens
Database: Probes & Drugs

Targets (4):
- CYP1A1 (cytochrome P450 family 1 subfamily A member 1): inhibitor; biochemical pActivity 7.37
- CYP1A2 (cytochrome P450 family 1 subfamily A member 2): inhibitor; biochemical pActivity 6.38
- CYP1B1 (cytochrome P450 family 1 subfamily B member 1): inhibitor; biochemical pActivity 7.62
- CYP2B6 (cytochrome P450 family 2 subfamily B member 6): biochemical pActivity 5.39
